GO term: pyrophosphatase activity
Species: Drosophila melanogaster
Database: Gene Ontology annotations
Description: Catalysis of the hydrolysis of a pyrophosphate bond (diphosphate bond) between two phosphate groups.
Identifier: GO:0016462
Parent terms: is a hydrolase activity, acting on acid anhydrides, in phosphorus-containing anhydrides
Child terms with annotated genes: diacylglycerol diphosphate phosphatase activity (1); acylphosphatase activity (6); apyrase activity (2); exopolyphosphatase activity (1); inorganic diphosphate phosphatase activity (2); dinucleotide phosphatase activity (1); diphosphoinositol-polyphosphate diphosphatase activity (1); UDP-sugar diphosphatase activity (2); bis(5'-nucleosyl)-tetraphosphatase activity (1); coenzyme A diphosphatase activity (5); nucleoside diphosphate phosphatase activity (5); ribonucleoside triphosphate phosphatase activity (427); DNA 5'-adenosine monophosphate hydrolase activity (1); mRNA 5'-diphosphatase activity (1); bis(5'-adenosyl)-hexaphosphatase activity (1); nucleoside triphosphate diphosphatase activity (3); ADP-ribose diphosphatase activity (5); bis(5'-adenosyl)-triphosphatase activity (1); isoprenoid diphosphate phosphatase activity (1); DNA-3'-diphospho-5'-guanosine diphosphatase activity (1); mRNA 5'-triphosphate monophosphatase activity (1); 5'-(N(7)-methyl 5'-triphosphoguanosine)-[mRNA] diphosphatase activity (1); 5'-(N(7)-methylguanosine 5'-triphospho)-[mRNA] hydrolase activity (1)
Aspect: molecular function
Further genes annotated only to more specific terms: 460
Evidence codes: IEA electronic annotation

Genes annotated directly (2):
- Aps (Aps pyrophosphatase): enables, IEA
- pn (prune): enables, IEA
